# Ductal Breast Carcinoma

Organism: Homo sapiens
Source: Enrichr library DisGeNET
Set type: genes associated with a disease
Resource: https://www.disgenet.org

Genes (96):
BCAR1, BCL2, BMI1, BRD8, BUB1B, CASR, CAT, CCND1, CDKN2A, CDX2, CEL, CLDN18, CLDN4, CRLS1, CTNND1, CYP24A1, DSC3, E2F1, EGFR, EPHA2, ERBB2, ERG, ESR1, ESR2, FHIT,
FLT1, GNAS, HIF1A, HMGA1, HNRNPU, HRAS, HSD17B7, IGSF1, IL19, IL6, IRF5, KISS1, KRAS, LILRB1, LRRC15, MAD2L1, MIR204, MIR21, MMRN1, MSH6, MUC4, MUC7, NAA25, NEU1, NEURL1,
NF2, NOP2, NOTCH3, NSUN5, ONECUT1, PAEP, PBXIP1, PCNA, PDPN, PELP1, PGR, PIK3CA, PIWIL1, PIWIL2, PPARD, PRKAA1, PRKAA2, PRKAB1, PRKCD, PRL, RAD54L, RASA1, RPA2, RPS6KA3, RUNX3,
SCT, SLC30A1, SLIT2, SMAD3, SMAD4, SNAI2, SOX11, SOX4, SOX9, SPINK1, SRC, STAT3, TAFAZZIN, TAT, TCF7, TGFA, TIMP3, TJP2, TMPRSS2, TP53, VEGFA
